Therapeutic Target Database, clinical trial target

Drugs by highest clinical status
Phase 3: Guanine (inhibitor)
Phase 1/2: ProSavin (modulator); OXB-102
Investigative: 8-hydroxyguanine (inhibitor); Guanosine-5'-Triphosphate (inhibitor); 2-Propanol, Isopropanol (inhibitor)

Function: May be involved in dopamine synthesis. May modify pain sensitivity and persistence. Isoform GCH-1 is the functional enzyme, the potential function of the enzymatically inactive isoforms remains unknown. Positively regulates nitric oxide synthesis in umbilical vein endothelial cells (HUVECs).
EC number: EC 3.5.4.16
Class: Carbon-nitrogen hydrolase
Synonyms: Guanosine triphosphate cyclohydrolase I; GTP-CH-I; GTP cyclohydrolase I; GTP cyclohydrolase 1; GCH; DYT5
Gene: GCH1
Target: GTP cyclohydrolase-I (GCH1)
